Organism: Saccharomyces cerevisiae S288C
Source: Saccharomyces Genome Database phenotype annotations

Genes whose perturbation gives this phenotype (4):
- SAM3 (bifunctional polyamine/amino acid permease SAM3): overexpression, classical genetics PMID:17218313
- TPO1 (polyamine transporter TPO1): unspecified, classical genetics PMID:15637075
- AGP2 (Agp2p): overexpression, classical genetics, overproduction results in a 40% increase in spermidine uptake after 30 min. PMID:15855155
- DUR3 (Dur3p): overexpression, classical genetics PMID:17218313

Phenotype: nutrient uptake: increased (spermidine)
Parent terms: is a nutrient uptake: increased
